Disease: neurodevelopmental disorder with poor or absent speech, dysmorphic facies, and behavioral abnormalities
Species: Mus musculus
Database: Alliance of Genome Resources disease annotations
Description: An autosomal recessive intellectual developmental disorder characterized by global developmental delay including delays in walking and speech development, with some having hypotonia and inability to walk unsupported and most being nonverbal, intellectual disability ranging from mild to severe, and behavioral features including aggression, hyperactivity, and autism that has material basis in homozygous mutation in the NAV3 gene on chromosome 12q21.
Identifier: DOID:0070815
Synonyms: NAV3-ASSOCIATED NEURODEVELOPMENTAL DISORDER; NEDSFB; NEDUA; UMAIR-ALFADHEL NEURODEVELOPMENTAL DISORDER
Parent terms: is a autosomal recessive intellectual developmental disorder; is a Facies; is a Language Development Disorders
Evidence codes: IEA electronic annotation

Associated genes (1):
- Nav3 (neuron navigator 3): implicated via orthology, IEA based on NAV3 (Hsa)
